# KLF11 (KLF transcription factor 11)

Organism: Homo sapiens
Source: ChEA3 tissue library, ovary
Content: genes co-expressed with the factor in samples of this tissue

Co-expressed genes (300):
RP11-113C12.4, MTHFD1P1, TIMM8AP1, RPS26P6, CREB3L2, RPS26P8, RNF111, RP11-297K7.1, PTGES3P2, CDC37L1, CHSY1, TMX4, LGALS12, ZMYND11, CTC-512J14.5, RP11-204K16.1, OLA1P1, OR7M1P, RP11-57C19.6, RPL29P22, RPS3AP15, ABRAXAS2, RPS4XP9, TPM3P1, CTA-331F8.1,
OR6K1P, RP11-52B19.1, RPS17P5, BRD7P5, RP11-73B8.2, FUNDC2P2, RP1-313L4.4, RP11-20O24.4, CDC14B, RP11-483K5.2, IGKV2D-24, CHCHD3P1, SUMO2P4, MTX1LP, RP11-432M8.12, AC015849.14, RP11-216N21.2, EIF4G2, NCOA1, AC009302.2, RP11-302B13.1, RP11-421N8.1, AC012513.4, RP11-445P17.6, MTATP6P2,
MEX3B, KLHL15, CDK14, RP11-321E2.6, NPM1P31, CH17-124M20.1, NDUFB4P12, CELF6, PPM1AP1, KRT8P19, RP13-726E6.2, RP11-466F5.6, GARIN6, MAN2A2, RPS3P6, TPMTP1, AC108479.2, NFIL3, CCNJP2, NPM1P51, RP11-301M17.1, FAM86LP, PKP2, C20orf202, RP13-15M17.1,
SERINC3, ACOX1, SIK2, STAT3, AKR1C7P, FTH1P21, HLCS, CPEB4, GNAQ, SC5D, NLRX1, SERINC1, NFE2L2, MTRNR2L7, KCTD2, NACAP8, DDX3X, GPR25, MYO6, RP11-420K14.2, TEF, RP3-445O10.1, AC005740.3, PER3, PTPRG,
RP11-299L17.1, RPSAP61, AQP11, RPS24P13, LINC02694, RP11-449H3.3, NUDT16, ABC13-48559800H2.1, AC017081.2, PHACTR4, RP11-350E12.5, GOLGA2P5, MEX3C, VIPAS39, SP4, BLTP3A, HAND1, ATXN1L, AC079834.1, RASA4CP, XXYLT1, GAPDHP74, FAM163B, RP11-259P15.4, TES,
SPIN1, NPR3, MCM3AP, NFYB, NPM1P9, CNST, PTPN21, PTPRR, SHTN1, ENAH, IL1R1, ZNF227, AIMP1, GNS, TTC24, TTC9C, ZNF189, KLF9, MON2, AC107983.4, CHST3, LPIN2, FOXO1, PSAP, PPP1R15B,
CH507-42P11.1, CTB-50E14.5, HSPA8P1, WDR7, PHF10, ALDH3A2, CACNB2, VN1R87P, TENT5A, EIF4BP5, HNRNPA1P23, RP11-7D5.2, ELAPOR2, THUMPD3P1, ADAM10, PCNX1, NPM1P12, PRORP, NEK7, OMP, TDRP, RHOU, TBC1D3H, SORBS2, ADORA2BP1,
PLSCR4, MBNL2, EIF1AXP1, DRC10, MYZAP, HMGB3P1, ZFYVE9, MKLN1, ANKRD18EP, CUL4B, C1orf198, CH17-184J24.1, CYP51A1, CALM2P2, RAB10, RNF130, TBC1D23, FAM149A, SLAIN2, ZNF275, HUWE1, ARRDC4, SCARB2, PCDHA14, ENTREP2,
HIF1A, FOS, CREG1, TERF2, RTL6, JADE1, BNIP3L, TNFSF13B, ZFAND5, AP5S1, EEF1A1P2, CDC42EP3P1, OR2K2, PRKAR1A, AFF4, PEG3, PREPL, UBR3, MID1, RP11-33B1.1, COPA, AC005041.11, KCTD3, RNF38, DNAJC3,
OR2L8, NDUFB4P2, ZNF641, ITGA9, TTBK2, MEGF9, MSMO1, UGT1A5, CACUL1, AL022345.7, UBQLN1, WWC2, FBXL21P, RP11-959F10.6, AC004022.8, KMT5B, PROS1, IVNS1ABP, IL34, ZNF229, PCSK6, PEX11A, RCAN1, TNKS, GASK1B,
MFSD6, RP11-666O2.4, CLCNKA, RP11-141C7.2, NDUFB4P3, PJA2, RP11-500M8.6, CTC-325H20.7, GATA6, SLC38A2, ANO6, ATP11B, NLRP9P1, HS2ST1, MINDY2, UBXN7, PAK2, APOBEC3H, NSG1, PARVA, CDK19, RP11-281B1.2, TRIM4, ASB7, CTAGE15,
PCGF5, OCRL, AGO1, RP11-430H12.2, RP11-592N21.1, WWTR1, MTMR2, HSPA8P16, NRCAM, RPS3AP25, PANK3, TMEM245, FDPSP3, MORF4L2, HMG20A, TMED10, RAB11FIP2, FAM219B, ATOSA, CD302, MBOAT4, KIF13B, STAR, GLG1, RP11-382B18.5
